Lu-99
Homo sapiens, Enrichr library DepMap WG CRISPR Screens Broad CellLines 2019

Set type: genes whose CRISPR knockout reduces the fitness of a cancer cell line
Resource: https://depmap.org/

Genes (320):
AAAS ABHD17A ACACA ACD ACSL3 ACTR5 ADAT3 AK4 ALG8 ANKRD17 AP3B1 APC ARF1 ARPC2 ASPM ATMIN ATP1B3 ATP5F1A ATP5MC1 ATP5MG ATP5PF BET1 BOD1L1 BRAT1 BRD2
BRD8 BRIP1 BTF3 C4A C8orf33 CAMLG CASC3 CBLN1 CCDC106 CCDC43 CCDC6 CCP110 CD2BP2 CDC25B CDK4 CENPF CENPP CEP135 CEP152 CEP97 CHD1 CHTF18 CHTOP CIT CLK2
CMIP COA6 COG5 COG6 COG7 COP1 COX10 COX11 COX19 COX4I1 CPAP CREBBP CRIPT CTU1 CYP4F11 DDN DDX28 DDX39B DET1 DIDO1 DLD DLST DMRTA2 DNAJC2 DNMT1
DOLPP1 DPH1 DPH2 DPPA3 DPPA5 DROSHA DSCC1 DTX2 DYNC1LI1 E2F3 EAF1 ELMO2 EMC2 ERCC4 EXOC2 FAAP100 FAM219A FANCD2 FANCF FANCL FBXO42 FDX1 FGD5 FGFR1OP2 FH
FIS1 FLII FOSL1 FOXM1 FPGS FSAF1 GCSH GDI2 GEMIN2 GET4 GLS GOLGA6B GOLGA6L10 GOLGA8N GOT2 GPHRA GPI GTF2F1 GTF3C3 GTSE1 H1-4 H2BC3 H3-5 HAP1 HNRNPA2B1
HTT IBA57 ICMT IHO1 INO80B INTS12 ITGAV IWS1 KCNJ4 KCTD10 KDSR KIF20A KIF22 KLF7 KRAS KRT6A KRTAP10-1 KRTAP10-9 KRTAP21-1 LAMTOR1 LCMT1 LCN10 LEO1 LIAS LIG3
LIN52 LINC02875 MAD2L1BP MDM2 MDM4 MEAF6 MED16 MED25 MEX3A MIMS1 MMP17 MRM2 MRM3 MRPL24 MRPL44 MRPL47 MRPS2 MRPS28 MSL1 MTERF4 MTRFR MYB NDUFA5 NDUFAF7 NDUFB2
NDUFB3 NDUFB7 NDUFB9 NDUFC2 NDUFS1 NDUFS3 NDUFS8 NIPSNAP3B NME6 NPIPB5 NSRP1 NTF3 NUFIP1 NUP50 OGA OGDH OPA1 OR4N2 OR4N4 OSBP OST4 PABIR1 PALB2 PARN PCDHA4
PFDN4 PGPEP1 PI4KB PIAS1 PIAS4 PIGX PIK3CA PITRM1 PMM2 PNISR POC1A POLE3 POLE4 POLR1G PPP1CC PPP1R35 PRAMEF5 PRODH2 PRP4K PSMD9 PSMF1 PSRC1 PTAR1 PTCD1 PTMA
QRICH1 RAB10 RAD1 RBIS RBM33 RBM4 RBX1 RFC1 RFWD3 RHEB RHOA RIF1 RMI2 RNASEH2A RPE65 RPL13A RPL26L1 RPUSD3 RPUSD4 RRAGA SAMD4A SAP130 SCAF8 SCO2 SDHAF1
SEPTIN2 SERF2 SGCE SGPP1 SIVA1 SLBP SLC39A10 SLC4A5 SLX9 SMARCA5 SNRPA SP2 SPTSSA SREBF1 SREK1 SRPK1 SRRD ST20 STK11 STN1 SUDS3 TAF1A TAF4 TBP TDP2
TENT4B TIMM17A TIPARP TMCO6 TMEM132B TPM4 TREML2 TRIM49C TRIP12 TRIP13 TRMT10C TRMT6 TRUB2 TTC14 TUBA3D TUBD1 TVP23C UBAP2L UBE2T UBE3D UBIAD1 UCHL5 UMPS USE1 USP1
USP17L5 UTP6 UXS1 VPS37B VPS37C VPS39 WDR48 WDR83 WDR83OS WDR86 WWTR1 XYLT2 YPEL1 ZC3H11A ZNF335 ZNF511 ZNF593 ZNHIT1 ZSWIM7 ZZEF1
